Organism: Homo sapiens
Source: Harmonizome dataset Allen Brain Atlas Adult Human Brain Tissue Gene Expression Profiles
Set type: tissue
Association: gene-tissue associations by differential expression of gene across tissues
Measurement: gene expression by microarray

High expression (1067):
OR3A2, OR5M9, SPIC, ALPI, SPDYA, DUX4L3, LEKR1, NLRP2, PNLDC1, ZBTB4, DNAJC14, SMIM24, CD27, GBP7, CYP2F1, ENPP7, GLP2R, GPR174, DCAF17, IMPG1, BTBD10, CCDC137, MTCP1, XIST, TOMM20,
DHX33, SLC39A12-AS1, RXFP4, CDKN2D, MYBPC2, THTPA, SYCE1, TFPT, SEPHS1P4, CD163, LDHC, LOC100131826, OTUD3, TSR2, ARHGAP25, OR4C12, DNM1L, CD93, ENSA, ATP6V1B1, LOC100133315, HFE, LOC283788, CA3, AP1M2,
PDLIM1, HDAC9, PPM1G, PRPF19, VIL1, MICOS10, RASD1, ANPEP, GLYATL2, ALKBH5, GGA3, METTL21C, TAF1D, RPS6KC1, MEAK7, OR4K1, SURF1, TOPBP1, HTR3B, DHRS4L2, CCN5, OR1L4, UTP3, EVI5L, ANKRD30BL,
SPINK9, TCEAL2, FBXO45, OSCAR, ADCK1, DAPK3, RIPPLY3, LOC728470, MYOM2, POM121L8P, C19orf47, CCDC171, ARPC5L, DRD3, OVOL2, RANGAP1, RNA28S5, FAM47E, GOLGA6L1, ARVP6125, ARL4D, FBXO44, EBNA1BP2, DNAJC7, TNNT2,
DUSP26, SLCO4A1, PSMB7, FAM32A, EPHB4, HORMAD1, JPX, SYMPK, SEC16B, HRCT1, DPAGT1, ETV5, OR52K2, NUDC, DUSP6, NOP56, OTOGL, TCEAL5, MTCH1, ELOC, POLR2E, RAI1, LOC653602, MRTO4, BOD1L2,
UNC5CL, LAMA2, FDXACB1, HECA, MAPT, MRPL41, CPLANE2, SLC5A6, FRG1, ATP5MC2, PICK1, ABCD1, SLC4A1AP, CAMK1G, CCDC149, ZNF598, MGC45800, PNMA8B, CRYGN, BCL9, LOC441268, TIMM13, OR2M5, CACNG6, ABCF1,
CTAGE4, JMY, WNT10B, KCNMB3, WDR4, KRTAP5-AS1, SH2D5, AEBP2, PIN4, AKT3, ELAC2, WRAP53, RGL1, CTU2, LOC90784, TMEM200C, BAIAP2-DT, TTI1, GNB1L, SP8, TRUB2, PKP3, AK8, NOMO1, RAD23A,
TCOF1, SPAG7, CEP57L1, DHRS4L1, ASPDH, TLE3, ARL6IP4, P2RX6P, IL36B, LOC649305, RTN1, ARMC10, MOAP1, SURF6, DENND3, KRTAP4-5, ZNF25, TINAG, NIP7, TTLL12, MRTFA, VTI1B, NCKIPSD, PNMA6A, PMS2,
CMTM1, KLK5, NSFL1C, ARL14EP, PDXP, PIP4K2C, TRIM51EP, DNAJA3, ALDH8A1, TMEM207, EFCAB5, MANBAL, SEL1L, MSGN1, BMS1, EFNA3, OPTN, ABCF2, PIN1, BRWD1, TEX47, ANKRD11, CORO1A, B4GALT3, RANBP2,
HABP4, HAUS7, XKR9, ZNF497, CHCHD4, EI24, ZNF354A, COL28A1, USP32P1, CHMP4A, NDUFS5, CACNB2, ADORA1, ARL13B, MYCBP2, GTF2H1, NOX4, ADAM32, WEE2-AS1, NAIP, MED21, MAN1C1, KRTAP26-1, BMS1P12, SNAPC5,
TSC22D2, GPNMB, TEDC1, EIF3J-DT, MPHOSPH8, KCNAB2, UTP14A, EBAG9, SERF1A, PVR, KRTAP19-7, LTK, DHRS4, ETF1, AMDHD2, STK4, NALCN, ATG12, USE1, RHEBL1, RIMS2, MRFAP1, KCNJ9, LIN28B, SOHLH2,
AHRR, ASGR2, LOC729722, CPNE8, CGREF1, SLU7, KIAA0319L, ZMYND19, LOC729732, MALL, UQCC6, POPDC3, CHD5, ZBED10P, PRPH2, ZMYND8, LAGE3, OMD, MAN2B2, FN3KRP, CHIT1, NADK, LGMN, ARG2, EPHA10,
GCC2, NRBF2, PUDP, TEX29, TPK1, SLC35E2B, ASB8, BRI3BP, EFCAB3, TNNT3, DNAJC30, PIN1P1, PPP1R12C, C1QTNF7, WDR74, CHUK, MIF, NT5DC3, F8A1, LOC284441, MRPL10, LOC100131564, FBXL15, SIK2, RNF25,
PRAP1, TGFB3, GABARAPL1, PPIL1, ATP5MC1, TEKT2, CDKL1, AMBRA1, DAGLB, CDH8, PAF1, SAMD4B, RNASEH2B, GRIK4, LOC642441, YTHDF2, YY1P2, TIAM2, SLC39A4, FATE1, MIR600HG, SNRNP25, RAPGEF1, ATP5MC1P5, TTC29,
CCDC102B, ANKRD30B, TCF20, C22orf39, CCT5, ANKRD17, GOLGA6L9, FDX2, TARP, RMND5B, CYTH2, MEGF8, SLC25A25, UBE2D4, CRELD1, ARHGEF28, LOC100128775, GNL1, PAOX, LOC440895, RTN4, BMP8A, LINC01140, TPX2, FBXL18,
CHAF1A, MZT2B, RELB, TOMM20P4, EID1, L3MBTL4, FAM234B, SMARCA4, TUBA4B, DBNL, RCVRN, SIN3B, POTEM, ZER1, PAFAH1B1, DNAJA1, AHSA1, PLEKHA6, AQP4-AS1, OGT, AARSD1, LRRC20, P2RX6, CA5BP1, HYAL3,
TARS2, RALBP1, RNF32-DT, BTBD6, SCHIP1, RPL38, PCDHB8, DCTN5, TMEM183A, SFRP5, RAD51D, MTRFR, PTH2R, PSMD7, CFAP410, TUBG2, LAMB3, CDC5L, AP3D1, SSRP1, CWC27, SYT11, MED10, TM7SF3, ABHD17AP4,
ATP6V1F, PITHD1, DDX41, FOXK1, ZNFX1, AACS, CDO1, EDDM3A, MRPL18, IL27RA, SNRNP27, ZNF622, FMO3, COA6, HPRT1, CFAP251, KRT16P2, SLC66A2, UBL4A, SARS1, ZC3H15, LINC01347, UBE2M, LOC100126784, AGAP1,
UBE2Z, CNPY3, CLPSL2, GSTA2, SRP68, KIF9, DUSP19, RAD50, TPPP, ACOT4, ACAT1, GNPDA1, P2RY11, NDUFB2, TUBA1B, CNTNAP2, PI4KAP2, MED16, LOC732272, WDR82, RETREG2, INGX, EXOC7, THAP4, PLXNA1,
NUP50, PTPN5, GSG1, LINC00545, SH3GL3, VKORC1L1, HYMAI, PLPBP, TRIML2, CRPPA, PTPRF, KDM4A, PSMD2, CCND3, TMEM59L, RAB3GAP1, SNX20, P2RX7, RNF167, FAM89B, TIPE1, PSMC1P9, SPART-AS1, KLHL42, DPP4,
TMEM242, DPY19L2P3, RGPD4, PCDH8, EIF4H, SIDT2, POLR2K, NABP2, CAMLG, MRPS23, RUNDC3A, PASK, TRMT1, MEA1, TAGLN3, GPR85, NIPSNAP1, GPA33, RBSN, ORC5, COPS7A, LINC01116, RAP2A, DLK2, ACTL8,
PHAF1, TRIM41, CRYBG1, FARSA, ASH1L, GALNT17, COMMD1, EIPR1, HNRNPUL2, PIK3CD, MARS1, UROD, ADCY6, KIF3A, FOXM1, CLCN4, CFHR4, NMNAT2, TNFRSF14, NELFB, VIPR1, ANAPC1P1, AHCY, RPL31P11, TPTE2P3,
EFL1, MYO5A, LSM10, RBPMS, PIGY, MIGA1, TERF2, RUSC2, PSMA4, SERP2, SDF2, MAP2K1, DEPDC4, QTRT1, LYRM4, SFTPD, CXCL8, ZC2HC1C, KIAA0930, TVP23A, SLC26A8, KIF1A, PEX5, CCKBR, TNFAIP1,
TMEM65, PRB2, PNMA1, RRP1, EML1, NOL4L, NT5C3A, OR10Q1, COA8, CARD11, PSMA5, ZNF749, LOC100133150, BRK1, PMS2P10, PSMD4, PMPCA, MRPL9, MORN4, OLFM4, NDUFB5, PPP1R3F, ATP6V1A, LINC00310, LOC440084,
LOC388849, ADD1, OR52N4, YLPM1, HDGFL2, GBA1LP, ELF4, FUZ, APP, ING5, RS1, NTNG2, WDR46, SENP3, OXCT1, PTPN1, C17orf100, CD99P1, MCF2L2, XTBD1, TUBAP2, CPNE1, NDUFS6, NARF, ZNF2,
LOC148413, MS4A6E, TRIAP1, FOXRED1, PWWP3B, LRRFIP1, OAZ2, FAM228A, ASB1, LMAN2, ERLEC1, SLC25A26, BEX2, ZBTB17, GGNBP2, VPS13D, FAM120A2P, OPRD1, BEND5, PSMD9, PLEKHA2, FOXD2, SPRED2, STX6, ARMC10P1,
OTUD5, PER2, MPDZ, PWP2, UTP4, NDUFB8, TMEM54, ACER2, FOXO4, DNAJB2, GAS2L3, GRIPAP1, COPS6, DIP2C, LYSMD2, CASQ1, STUB1, BIN3, TWIST2, CPO, SLC29A4P1, ATAD3A, WNT7A, UBE2B, TDO2,
CUL9, ANKRD16, DOC2A, MIR663AHG, SNF8, CDC42SE2, MSH3, ENTR1P2, EIF2S3, MRPL49, SLC29A1, B4GALT5, CD2BP2, FGF12, AVPI1, DDX42, BAIAP2L2, SGSM2, MAEL, SPG7, TDRD12, DNASE1L1, C1orf216, TMEM232, EHBP1L1,
PGAM1P8, NUDCD3, ATCAY, OXR1, SPAG16, LRRK1, TEX46, BUD31, RNF5, FBXO22, TPRX1, CLTA, BAP1, TCEAL6, EIF3K, CES4A, AMPD2, TMIE, CFAP20, TSR3, PRKAA2, TMEM160, DDX6, SLC39A3, SMCO2,
NCKAP1L, HIC2, NUF2, EIF4E1B, ATXN7L3B, AURKAIP1, ASB2, BTNL10P, NGRN, NIPSNAP3B, POLR3A, REPS2, LY6E, FGF22, DDRGK1, GPATCH4, PITRM1, ZNF391, GALNT11, COA3, ZNF184, PPP3CA-DT, SLX9P1, GALNTL5, DUSP2,
TXNDC16, USP9X, SETD1B, UBE3B, FAHD1, AP1M1, PDIA5, VSIG4, CA7, CD5, CDC37, ARHGEF7, PPP1R12A, ASNS, SRSF7, RPUSD1, CHST10, CEP72, TCTA, ZBED11, LYPLA2P1, SUPT5H, ADCY5, TBCD, RGS12,
KDM3A, NCBP2AS2, BPHL, DSN1, NHP2, RUVBL2, RAB39A, ATG16L2, WBP2, TPMT, URB1, ODAPH, EIF3C, ARF3, TMEM130, EP400, PKP1, PGBD5, RRP12, GRB2, NF2, GSTO2, PDIA6, UBE2Q1, TRIB2,
VPS16, PTPRN, RHCG, LOC254028, CCDC34, GOLGB1, PAK1, CSMD2, WDR17, RBM48, HNRNPAB, SPAG6, RNF175, CEP152, PROM1, SELENOH, CHST1, HSF2BP, RTP1, DOHH, ALKBH3, FIG4, DPP9, ATXN1, UBE2MP1,
RANBP9, YPEL2, PARP11, MRPL14, TPRG1L, CCDC32, TMEM240, CALHM1, LYVE1, RNF8, APOOL, ADAT1, ATL1, COPS8, PSAP, UBL5, KLHDC9, HCFC1, MORN3, HK1, MRC1, NUDT2, BCAS4, SLC6A12, EXD3,
LINC00552, PSMA7, FJX1, FAM209B, KLHL31, FAM86DP, CIDEC, VPS37C, TCEAL4, ATP8B1, CALCB, RFPL4A, ARHGAP11B, DSTN, VPS33B, SATL1, SPRN, FBXW2, CLSTN1, FMR1, MED8, FXYD6, SLC26A4-AS1, TCEANC2, FLVCR1-DT,
C12orf76, NPPA, EMC4, PACRGL, ARMC1, FHAD1, MAP7D1, NMT2, FAHD2B, ARHGEF3, BHMT, MOCS2, UBE3A, PPM1K, CFAP263, SLC35B1, CABYR, CZIB, CARS1, C11orf97, MPND, FAM110C, PAX8-AS1, CDK11A, FAM182A,
C4orf50, AZIN2, TMEM131L, TRPM2, PPP2R2A, LOC100147773, ZC3H7B, GYPB, LNP1, P2RY6, GAA, TSTD1, SAT2, ATP6AP1, ZMAT5, NTMT1, CD53, GPD1L, NOL9, NPM2, PGAM5, PLXDC1, FGF10, SESN2, CCNY,
TMSB4X, EHMT2, BYSL, FCRLB, DCTN1, SH2B3, SDCCAG8, TOP1, SLC25A41, CNIH3, TUBA4A, INKA2, XRCC6, TCEA3, RAB11FIP3, STK35, ZSCAN31, SLC2A12, NOP16, IMP3, DNAL4, GNA14, PPFIBP1, C9orf78, IRAG1-AS1,
H4C12, PINK1, LRRC4C, STOX2, CDK11B, PNMA3, HSD11B1L, BABAM1, TUBGCP5, MAN1B1, YARS2, TP53BP1, SYCP2L, PUS1, AMPH, PRPS2, PET100, DAXX, NUDT4, RABIF, ACVR1B, SPATA31C1, TCERG1L, SV2A, ATP5PD,
NEDD8, KRT5, ATP6V1B2, TMEM74B, RBM20, LMTK2, DUSP28, RPL7L1, METTL6, DDX24, EML6, SKIC2, CCNO, CLUL1, CCDC124, PCMT1, FEM1B, C1S, CYB561, JOSD1, KIF1C, MECR, DOK2, NOL4, TMEM107,
DEF6, TMEM121, COX15, CTSL3P, PSMB6, SIRPD, ISY1, SBNO1, PAAF1, PJVK, STOML1, SLC38A6, BEAN1, ATG101, CCDC3, NME9, COPS4, WIPF2, CAPNS1, SLC6A17, TMEM205, STAT4, HSP90AB1, SRPRB, PHACTR3,
METTL2B, AARS1, PYDC2, CLDN20, GOLGA6L5P, C2orf69, CCDC30, POLR3K, TMX3, CALHM2, CSNK1E, SPC24, PPME1, MAPDA, KHK, IFT122, ALKBH2, CFAP46, LOC729222, TMED9, SYT1, ABCA3, UGCG, RAB15, IL37,
MPRIP, DCSTAMP, GLB1L3, AP2M1, PDCD7, ATG9A, SF3A3, GSTO1, RPL31, SNX3, PLXNA2, MYLK4, COBL, LRTM3, ASS1, FLJ32790, RFX8

Low expression (530):
CDSN PPY2P MCHR2-AS1 C19orf48P MROH6 ZNF718 OR14C36 MATN1 CCNJL DCD SLC6A18 ACP6 LMX1A TAS2R50 NGF PROM2 CNKSR1 MAP4K1 PTDSS2 PHKA2 IGFL3 TTTY15 ABI3 GLIS2 GPR15
KRTAP5-4 PRSS47P SERF2 LOC646719 GLI1 PATL2 TSPAN12 MYADML S100A14 SLC39A5 SHPK TMSB4Y AIMP1 TM6SF2 SCGB1C1 LOC440792 FAM90A27P ORMDL1 KRT17P5 UTY CLRN2 CCNJ LINC02877 RNF135 SLC36A3
ZNF599 TTTY14 MMP25 SYNPO2L CACFD1 RENBP TTLL2 ATP13A5 CUTALP ACTL10 C2CD4B SYPL2 SEPTIN12 LGR6 CXCR3 LOC79160 SP3 FPGT FCN1 FAM186B CRB3 CAGE1 RAPSN GML CLEC11A
ROPN1 TROAP FOLR1 DDX3Y TRIM74 DNAAF8 CTBP2P5 GSTA1 DEFB1 CTAGE6 PYGM HOXA11 PTGER4P2-CDK2AP2P2 NLGN4Y KRTAP10-10 OR52R1 ABCA4 PCDHB1 TNP2 CASTOR1 POU2F3 NAT1 GUCY2GP MARVELD1 RPS4Y2
USP9Y ARHGEF26 CD40 CCT8L2 LINC00921 PRSS8 EFHB NFKBIZ AMHR2 HOXA5 TSGA13 KCNG4 AMH B3GNT6 EPHX3 OOEP PCOTH EIF1AY PLCD1 KLHL15 FSTL3 SLC6A5 EMILIN3 KDM5D OR4C15
ALAS2 DKKL1 CCR9 CBLC CUL5 HOGA1 GAPDHS MYORG TTTY10 ADAMTSL4 TCF7 ZSWIM5 KLHL29 DNAH17 ALDH3B2 PHF12 TRAF4 MCC PRKY LGALS4 UGT2A1 HSFY1 WFDC8 EFNA2 PTGER2
CFB POU4F1 C1QTNF8 LHB CIRBP-AS1 ZNF296 LINGO4 ASIC3 FLYWCH2 KRTAP19-8 IL6 TCF23 TPSG1 P2RY4 ACER1 ZNF648 NAPSB C16orf90 SERINC4 ATG4A GZMB RELA TCN1 EIF3B BCORP1
RPS4Y1 GJA8 MINPP1 HOXD11 TOB2P1 PCDHA13 PTGER1 IZUMO2 AMBP NKX2-6 FBXW8 MOGAT3 KLHDC7B GPR142 PRY2 ZNF843 GPR35 YIF1B LOC441228 FAM120C DACT2 AQP5 ISM2 FXYD1 GSTM1
S1PR1 PRSS21 FOXJ1 SH3BP2 KIR3DL1 HOXB4 SLC13A4 GJB2 NXNL1 KRTAP5-10 BCORL1 OR3A3 MYL2 MPZ GAREM2 SH2D4A SHH NXT2 MIP PLA2G4F CETP OR4X2 SIGMAR1 IL17A PAXIP1-AS2
IGFLR1 GPR45 BMP10 APCDD1 HOXC5 MSLN LOC400553 KRTAP5-2 CCDC15 NPBWR1 OR2W5 DUOXA2 SLC6A3 FGD2 GGTLC2 HPDL OR8U9 SLC67A1-AS ZNF177 CASKIN2 BIN3-IT1 NUTM2D C5orf58 MLC1 NHSL2
PRR23A TMED6 SLC44A3 SPRR1A LRRC10 NAT8B KLHL33 EPHA1 UCN3 TLX1NB HBBP1 IVL OR1F2P TTLL9 GNRH2 TXLNGY MYOG NLRC3 DHTKD1 MCM5 QRFP B4GALNT2 C9orf50 PEAR1 AURKB
CD3E PCDHGB2 ANKRD33 ACSM2B PPY TULP2 PI15 DYNAP SYCE3 GJB5 HES1 TMEM79 HPR KIF18B CLCNKB INCA1 AGTRAP SLC5A10 NAPSA DUXA C11orf21 ABCC11 LRP10 OR3A1 TMEM185B
F9 PPP1R3D PDE9A TRIOBP TLCD1 SEMG1 LINC01191 COL27A1 NEU2 SEMG2 LOC646670 INSL4 LFNG RPE65 IGFN1 TEX44 HHIPL2 ZNF623 INHBC FAM110D HMX2 C19orf18 SOFU1 CD8B SLC16A9
PSG7 CTRC ISX ANKLE1 RSPH6A MED14 ARID3C OR2AG2 CD99 COMP FCRL5 LRIT2 SBSPON TSGA10IP SH2D3A SOS1 POLE2 GLI3 FER1L5 CLN5 DND1P2 PRICKLE4 MYD88 CIMIP2A LCA5L
COLEC10 LMAN1L PON3 CCT6A2P SP6 DARS1 GSTM2P1 C21orf58 MAFA OR8G2P SYCE1L PSKH2 SACK1E HGC6.3 LOC79999 H3C6 WDR38 GYG2 PGK2 SMO PRR15L MIR1-1HG ZNF788P LINC02694 ATP5PB
KCNE5 TBX5 EXOSC1 GPR137B GGACT GZMH MRGPRG-AS1 NOTCH2 DCLRE1B LOC154761 MAS1L ATP2A3 PVRIG MISP BARHL2 H3C11 DHRSX TLNRD1 PHKA1 HCCAT5 SLCO6A1 INTS14 WT1-AS CCL24 FOXC2
GDF7 RHCE CXCL2 ITGB4 ARPC3P3 SLC6A6 KPLCE F11 TLX3 KLF2 ZP2 LOC341378 SSU72P1 CYP24A1 OR10H5 NEK8 TFCP2L1 LOC439933 GBP1 ZNF93 GPR37L1 ARID3B NKG7 TMPRSS7 FPR2
SLAMF9 WFDC10A ARHGAP5-AS1 CUBN SLC23A3 OR6N1 CT45A6 KRT32 PHOSPHO1 BPIFB2 SPMIP5 BTBD17 MNX1 FOXN4 LOC100286895 SCYL2 CTSG GDF5 IGHG2 LOC440173 KCNK9 MC3R TREML1 IL17RE FOXR1
DEFB115 GDPGP1 RP1L1 SERPINB10 NOTCH2NLA AOC1 TSPAN1 CSHL1 JPH2 FSCN3 PLA2G5 HERC3 KCNK17 C1orf94 THOC2 UBOX5 TSPAN10 CST2 SPANXN5 GSTA5 OR5H1 PRR5-ARHGAP8 GJA5 STK33 PRDM13
FEV SOAT2 SLC9B1P1 CTDP1 OCLM VWA7 IFNL2 ERAS TGM7 HPX-2 DSCR10 GFRAL ZNF792 CCL3L1 AHCYL1 ZNF732 GBP5 SPINK8 FBLN1 SETP10 TMEM277P C15orf62 GPT GFI1B TMEM72
H6PD ZNF3 TAAR2 MBD3L3 CXCR2P1 LOC100130256 CNFN LOC284912 FKBP6 IDH1 SSTR5 ICAM4 ANKRD65 BMF FGFR3 MAGEC2 NBR2 SIM2 CTSE PTAR1 CCDC163 ZNF665 TAT TMX1 SORBS3
PRCD SCNN1B IRAK2 FGF3 RARA

Gene set: superior frontal gyrus, left
